Organism: Canis lupus familiaris
Source: Gene Ontology annotations
Aspect: biological process
Evidence codes: IEA electronic annotation

Genes annotated directly (1):
- SESTD1 (SEC14 and spectrin domain containing 1): involved in, IEA

GO term: negative regulation of calcium ion transmembrane transport via high voltage-gated calcium channel
Any process that stops, prevents or reduces the frequency, rate or extent of calcium ion transmembrane transport via high voltage-gated calcium channel.
Identifier: GO:1904878
Synonyms: down regulation of generation of L-type calcium current; down-regulation of generation of L-type calcium current; downregulation of generation of L-type calcium current
Parent terms: is a regulation of calcium ion transmembrane transport via high voltage-gated calcium channel; is a negative regulation of calcium ion transmembrane transport
Regulates: negatively regulates calcium ion transmembrane transport via high voltage-gated calcium channel
